Relations of Homo sapiens COMMD6 in curated interaction databases, through Pathway Commons

COMMD6 interacts with ARGLU1 (BioGRID) [PMID 35271311]; BMI1 (BioGRID) [PMID 35271311]; CAPZB (BioGRID) [PMID 35271311]; CCAR1 (BioGRID) [PMID 35271311]; CCDC22 (IntAct/BioGRID) [PMID 23563313, 26496610, 28514442, 33961781, 35271311, 37172566]; CCDC93 (IntAct/BioGRID) [PMID 25355947, 26496610, 28514442, 33961781, 35271311, 37172566]; CCDC97 (BioGRID) [PMID 35271311]; CHERP (BioGRID) [PMID 35271311]; CNKSR3 (BioGRID) [PMID 33961781]; COMMD1 (IntAct/BioGRID/HPRD) [PMID 15799966, 16573520, 23563313, 25416956, 28514442, 32296183 and 3 more]; COMMD10 (IntAct/BioGRID) [PMID 23563313, 28514442, 33961781, 35271311, 37172566]; COMMD2 (IntAct/BioGRID) [PMID 28514442, 33961781, 35271311, 37172566]; COMMD3 (IntAct/BioGRID) [PMID 26186194, 26344197, 28514442, 33961781, 37172566]; COMMD4 (IntAct/BioGRID) [PMID 22939629, 26186194, 28514442, 33961781, 35271311, 37172566]; COMMD5 (IntAct/BioGRID) [PMID 28514442, 33961781, 37172566]; COMMD7 (IntAct/BioGRID) [PMID 26060140, 28514442, 33961781, 35271311, 37172566]; COMMD8 (IntAct/BioGRID) [PMID 28514442, 33961781, 35271311, 37172566]; COMMD9 (IntAct/BioGRID) [PMID 23563313, 26344197, 28514442, 32296183, 33961781, 35271311 and 1 more]; CWF19L2 (BioGRID) [PMID 35271311]; DENND10 (IntAct/BioGRID) [PMID 28514442, 33961781, 35271311, 37172566]; DNMT3A (BioGRID) [PMID 35271311]; E2F6 (IntAct/BioGRID) [PMID 26186194, 27705803, 28514442, 33961781]; EMB (IntAct/BioGRID) [PMID 28514442, 33961781]; HSPA6 (IntAct/BioGRID) [PMID 32296183]; KIF2B (IntAct/BioGRID) [PMID 28514442].
COMMD6 interacts with MFAP3 (IntAct/BioGRID) [PMID 28514442, 33961781]; NFKB1 (IntAct/BioGRID) [PMID 15799966]; NUP62 (BioGRID) [PMID 33961781]; ODAD1 (BioGRID) [PMID 33961781]; OR13G1 (BioGRID) [PMID 33961781]; PHF5A (BioGRID) [PMID 35271311]; PSPC1 (BioGRID) [PMID 35271311]; RBM17 (BioGRID) [PMID 35271311]; RBMX2 (BioGRID) [PMID 35271311]; RELA (IntAct/BioGRID) [PMID 15799966, 16573520]; RSRC1 (BioGRID) [PMID 35271311]; SCLT1 (IntAct/BioGRID) [PMID 26638075]; SF3B1 (BioGRID) [PMID 35271311]; SF3B2 (BioGRID) [PMID 35271311]; SRSF6 (BioGRID) [PMID 35271311]; SSRP1 (BioGRID) [PMID 35271311]; STMN2 (BioGRID) [PMID 33961781]; SUB1 (BioGRID) [PMID 35271311]; SUPT16H (BioGRID) [PMID 35271311]; TFDP1 (IntAct/BioGRID) [PMID 27705803, 28514442, 33961781]; TM2D3 (IntAct/BioGRID) [PMID 28514442]; U2SURP (BioGRID) [PMID 35271311]; UNK (BioGRID) [PMID 25737280]; USP40 (BioGRID) [PMID 35605301]; VCP (BioGRID) [PMID 23383273].
COMMD6 interacts with VPS26C (IntAct/BioGRID) [PMID 28514442, 33961781, 35271311, 37172566]; VPS29 (IntAct/BioGRID) [PMID 28514442, 33961781, 35271311, 37172566]; VPS33B (IntAct/BioGRID) [PMID 28514442, 33961781]; VPS35L (IntAct/BioGRID) [PMID 28514442, 33961781, 35271311, 37172566]; ZFP36 (BioGRID) [PMID 21784977].
COMMD6 is in a complex with CCDC22 (IntAct/CORUM) [PMID 14681455, 15799966, 25355947, 28544880, 34943955]; CCDC93 (IntAct/CORUM) [PMID 14681455, 15799966, 25355947, 28544880, 34943955]; COMMD1 (IntAct/CORUM) [PMID 14681455, 15799966, 25355947, 28544880, 34943955]; COMMD10 (IntAct/CORUM) [PMID 14681455, 15799966, 25355947, 28544880, 34943955]; COMMD2 (IntAct/CORUM) [PMID 14681455, 15799966, 25355947, 28544880, 34943955]; COMMD3 (IntAct/CORUM) [PMID 14681455, 15799966, 25355947, 28544880, 34943955]; COMMD4 (IntAct/CORUM) [PMID 14681455, 15799966, 25355947, 28544880, 34943955]; COMMD5 (IntAct/CORUM) [PMID 14681455, 15799966, 25355947, 28544880, 34943955]; COMMD7 (IntAct/CORUM) [PMID 14681455, 15799966, 25355947, 28544880, 34943955]; COMMD8 (IntAct/CORUM) [PMID 14681455, 15799966, 25355947, 28544880, 34943955]; COMMD9 (IntAct/CORUM) [PMID 14681455, 15799966, 25355947, 28544880, 34943955]; DENND10 (IntAct) [PMID 14681455, 15799966, 28544880, 34943955]; VPS26C (IntAct) [PMID 14681455, 15799966, 28544880, 34943955]; VPS29 (IntAct) [PMID 14681455, 15799966, 28544880, 34943955]; VPS35L (IntAct/CORUM) [PMID 14681455, 15799966, 25355947, 28544880, 34943955]; WASHC1 (CORUM) [PMID 25355947]; WASHC2C (CORUM) [PMID 25355947].